Relations of Homo sapiens TRIM25 in MSigDB transcription factor motif sets, through Pathway Commons

TRIM25 has its expression controlled by ETS2; JUN; MAZ; SP1; STAT5B; STAT6.